microRNA set: NONHSAG030279
Species: Homo sapiens
Database: miEAA, NPInter precursor

microRNAs (1):
- hsa-mir-191
